ribose phosphate diphosphokinase activity (GO:0004749)
Homo sapiens, miEAA, GO Annotations indirect mature

microRNAs (98):
hsa-miR-15b-5p, hsa-miR-548ay-5p, hsa-miR-657, hsa-miR-548d-5p, hsa-miR-548a-5p, hsa-miR-548ad-5p, hsa-miR-92b-3p, hsa-miR-548b-5p, hsa-miR-192-5p, hsa-miR-3665, hsa-miR-6783-3p, hsa-miR-7703, hsa-miR-767-5p, hsa-miR-6836-3p, hsa-miR-6851-5p, hsa-miR-3152-5p, hsa-miR-6499-3p, hsa-miR-7847-3p, hsa-miR-26b-5p, hsa-miR-221-3p, hsa-miR-500a-3p, hsa-miR-4772-5p, hsa-miR-4793-3p, hsa-miR-378g, hsa-miR-548o-5p,
hsa-miR-615-3p, hsa-miR-502-5p, hsa-miR-548am-5p, hsa-miR-3689d, hsa-miR-34b-3p, hsa-miR-6880-5p, hsa-miR-124-3p, hsa-miR-5700, hsa-miR-4779, hsa-miR-8082, hsa-miR-660-3p, hsa-miR-6852-5p, hsa-miR-363-3p, hsa-miR-561-5p, hsa-miR-548c-5p, hsa-miR-548ab, hsa-miR-367-3p, hsa-miR-92a-3p, hsa-miR-548ap-5p, hsa-miR-548i, hsa-miR-548w, hsa-miR-548as-5p, hsa-miR-377-5p, hsa-miR-548bb-5p, hsa-miR-548j-5p,
hsa-miR-3155a, hsa-miR-32-5p, hsa-miR-548ar-5p, hsa-miR-6516-5p, hsa-miR-4437, hsa-miR-3614-5p, hsa-miR-4695-5p, hsa-miR-6742-3p, hsa-miR-1915-5p, hsa-miR-1227-3p, hsa-miR-186-5p, hsa-let-7b-5p, hsa-miR-548ak, hsa-miR-1343-3p, hsa-miR-548y, hsa-miR-671-5p, hsa-miR-548h-5p, hsa-miR-3155b, hsa-miR-548aq-5p, hsa-miR-4674, hsa-miR-4252, hsa-miR-484, hsa-miR-4266, hsa-miR-559, hsa-miR-548au-5p,
hsa-miR-939-3p, hsa-miR-6500-3p, hsa-miR-16-5p, hsa-miR-4786-3p, hsa-miR-25-3p, hsa-miR-4534, hsa-miR-6086, hsa-miR-376a-5p, hsa-miR-222-3p, hsa-miR-6134, hsa-miR-376c-3p, hsa-miR-548ae-5p, hsa-miR-6841-3p, hsa-miR-6807-5p, hsa-miR-6830-5p, hsa-miR-1247-3p, hsa-miR-215-5p, hsa-miR-3134, hsa-miR-25-5p, hsa-miR-4497, hsa-miR-5193, hsa-miR-455-3p, hsa-miR-658
